Organism: Homo sapiens
Source: Gene Ontology annotations
Aspect: biological process
Evidence codes: IBA biological aspect of ancestor; IEA electronic annotation; NAS non-traceable author statement; TAS traceable author statement

Genes annotated directly (2):
- FASN (fatty acid synthase): involved in, NAS PMID:39979457; TAS
- GCDH (glutaryl-CoA dehydrogenase): involved in, IBA; IEA

Genes annotated directly: involved in, TAS (6):
ACACA, CBR4, HTD2, PPT1, PPT2, SLC27A2

Complexes and other annotated entities (1):
- Fatty acid synthase complex: involved in, NAS PMID:39979457

Further genes annotated to more specific terms (20):
ACSL6, ELOVL7, HACD1, ACSL1, HACD2, HSD17B12, ELOVL4, ACSL3, TECR, ACAT1, ACSL4, ACSBG2, ACSF3, ELOVL6, ACSBG1, ELOVL1, ELOVL5, ELOVL3, ELOVL2, ACSL5

GO term: fatty-acyl-CoA biosynthetic process
The chemical reactions and pathways resulting in the formation of a fatty-acyl-CoA, any derivative of coenzyme A in which the sulfhydryl group is in thiolester linkage with a fatty-acyl group.
Identifier: GO:0046949
Synonyms: fatty acyl CoA biosynthetic process; fatty-acyl-CoA anabolism; fatty-acyl-CoA biosynthesis; fatty-acyl-CoA formation; fatty-acyl-CoA synthesis
Parent terms: is a fatty-acyl-CoA metabolic process; is a acyl-CoA biosynthetic process; is a fatty acid derivative biosynthetic process
Child terms with annotated genes: long-chain fatty-acyl-CoA biosynthetic process (19); propionyl-CoA biosynthetic process (1)
